# methylation

Organism: Gallus gallus
Source: Gene Ontology annotations
Aspect: biological process
Evidence codes: IBA biological aspect of ancestor

The process in which a methyl group is covalently attached to a molecule.

Genes annotated directly (1):
- ASMT (acetylserotonin O-methyltransferase): involved in, IBA

Further genes annotated to more specific terms (51):
ALKBH8, BCDIN3D, DALRD3, DIMT1, EMG1, FDXACB1, FTSJ1, FTSJ3, GTPBP3, HENMT1, LARP7, LOC416924, METTL14, METTL15, METTL2B, METTL6, MRM1, MRM2, MRM3, NOP2, NSUN2, NSUN3, NSUN4, NSUN5, RAMAC,
RNMT, SARS1, SETD6, SMYD2, SPOUT1, TARBP1, TFB1M, TFB2M, TGS1, THADA, THUMPD2, THUMPD3, TRMT10A, TRMT10B, TRMT10C, TRMT13, TRMT1L, TRMT44, TRMT5, TRMT6, TRMT61A, TRMT61B, TYW3, WBSCR22, WDR4,
ZCCHC4

Identifier: GO:0032259
Parent terms: is a metabolic process
Child terms with annotated genes: macromolecule methylation (51)
